GO term: UDP-galactose transmembrane transport
Species: Canis lupus familiaris
Database: Gene Ontology annotations
Description: The process in which UDP-galactose is transported across a membrane.
Identifier: GO:0072334
Synonyms: UDP-galactose membrane transport
Parent terms: is a pyrimidine nucleotide-sugar transmembrane transport
Aspect: biological process
Evidence codes: IBA biological aspect of ancestor; IEA electronic annotation

Genes annotated directly (3):
- SLC35A3 (solute carrier family 35 member A3): involved in, IEA
- SLC35B1 (solute carrier family 35 member B1): involved in, IBA; IEA
- SLC35A2 (solute carrier family 35 member A2): involved in, IBA
